microRNA set: detection of visible light (GO:0009584)
Species: Homo sapiens
Database: miEAA, GO Annotations indirect mature

microRNAs (21):
- hsa-miR-1306-5p
- hsa-miR-150-5p
- hsa-miR-1915-3p
- hsa-miR-1976
- hsa-miR-4279
- hsa-miR-4438
- hsa-miR-4722-3p
- hsa-miR-4726-3p
- hsa-miR-498-5p
- hsa-miR-5089-5p
- hsa-miR-582-3p
- hsa-miR-619-5p
- hsa-miR-6504-3p
- hsa-miR-6506-5p
- hsa-miR-6727-3p
- hsa-miR-6747-3p
- hsa-miR-6764-5p
- hsa-miR-6778-3p
- hsa-miR-6814-5p
- hsa-miR-6840-3p
- hsa-miR-7151-3p
